regulation of protein localization
Aspergillus nidulans FGSC A4, Gene Ontology annotations

Any process that modulates the frequency, rate or extent of any process in which a protein is transported to, or maintained in, a specific location.

Identifier: GO:0032880
Synonyms: regulation of cellular protein localisation; regulation of cellular protein localization; regulation of protein localisation
Parent terms: is a regulation of localization
Regulates: regulates intracellular protein localization
Child terms with annotated genes: regulation of establishment of protein localization (4); regulation of protein localization to nucleus (2); regulation of protein localization to cell division site (1); positive regulation of protein localization (6); regulation of protein localization to kinetochore (1); regulation of protein localization to membrane (1)
Aspect: biological process
Evidence codes: IBA biological aspect of ancestor; IEA electronic annotation

Genes annotated directly (4):
- ANIA_03100 (KxDL motif-containing protein): involved in, IBA
- ANIA_04993 (peptide alpha-N-acetyltransferase MAK3): involved in, IEA
- hulA: involved in, IEA
- schA (serine/threonine protein kinase SCH9): involved in, IEA

Further genes annotated to more specific terms (8):
ANIA_01545, ANIA_03450, ANIA_05529, ANIA_06591, benA, bimG, npl4, pkaA
